Hyperactive deep tendon reflexes
Homo sapiens, Enrichr library DisGeNET

Set type: genes associated with a disease
Resource: https://www.disgenet.org

Genes (12):
SLC2A1, SAMD9L, PRSS12, SMG9, GJA1, TANGO2, OFD1, GALC, PRRT2, CNNM2, UROC1, EGF
